Organism: Caenorhabditis elegans
Source: WormEnrichr library GO Cellular Component AutoRIF Predicted zscore
Set type: genes predicted for the term from their co-expression with genes already linked to it

Genes (200):
aat-3, acy-3, adm-2, aex-3, afd-1, alg-1, apa-2, apl-1, atf-2, atgp-1, B0198.3, B0353.1, B0393.5, bam-2, blmp-1, bris-1, C06B8.7, C08G9.2, C09F5.1, C11E4.6, C34C12.6, cam-1, cbp-1, ccep-290, cdh-1,
cdh-3, cdh-5, cdh-9, cgef-1, chts-1, clc-8, clec-78, col-76, col-99, crb-1, cst-2, cutl-28, daf-19, ddr-1, ddr-2, dep-1, dex-1, dgn-1, dip-2, dlg-1, dnbp-1, dys-1, egl-19, egl-30, egl-44,
egl-46, ephx-1, exc-5, exc-7, F07C6.4, F10G8.8, F11D5.1, F14B4.1, F14B8.5, F25F8.1, F26F12.3, F28C1.3, F39C12.1, F42C5.9, F43B10.1, F46H5.4, F47G4.4, F53B3.3, fdgt-1, fhod-1, fln-2, fmi-1, fmil-1, frm-2, frm-5.1,
frm-7, fzr-1, gap-2, gck-4, gei-13, gid-2, gldi-9, gly-6, gogo-1, gpb-1, grdn-1, hbl-1, hda-4, hlb-1, hum-4, ifa-3, igcm-1, jac-1, jmjd-3.1, K09F5.6, klc-2, ldb-1, let-526, lgl-1, lim-8,
lin-17, lin-59, lrch-1, lron-11, madd-2, magi-1, mel-11, mig-10, mig-38, mig-39, mig-6, miz-1, mlk-1, mrck-1, myrf-2, nab-1, ncam-1, nhr-119, nlr-1, osg-1, par-1, peb-1, plx-1, plx-2, pqn-41,
prmn-1, ptp-1, ptp-3, ptr-25, ptrn-1, R03H10.2, R04E5.8, rab-11.1, rbc-1, rga-2, rga-9, rgl-1, rhgf-2, rho-1, rig-1, rin-1, rpm-1, rrc-1, rsf-1, sam-10, sax-3, set-16, set-19, shn-1, slo-1,
sma-9, smp-1, snf-1, spc-1, src-1, sup-37, syd-1, syd-2, syg-1, syg-2, T04B8.5, T28D6.4, tag-278, ten-1, tln-1, tmc-2, toca-1, toe-4, tol-1, tsp-14, ttx-1, ttyh-1, tub-2, twk-11, uig-1,
unc-16, unc-33, unc-34, unc-44, unc-53, unc-70, unc-73, unc-83, vab-1, vab-10, vab-3, vps-50, W01C8.5, W03G11.4, wdfy-3, wdr-62, Y39G10AR.11, Y43F8C.3, Y64G10A.7, Y75B8A.6, zag-1, zfh-2, zfp-1, ZK287.1, zoo-1

Gene list: trans-Golgi network membrane (GO:0032588)
